Organism: Danio rerio
Source: Alliance of Genome Resources curated wild-type expression
Aspect: zebrafish anatomy

Genes expressed here (20):
- sb:cb571 (sb:cb571): (Segmentation:20-25 somites, RNA in situ); (Pharyngula:Prim-5, RNA in situ); 1 more
- mmp14a (matrix metallopeptidase 14a (membrane-inserted)): (Pharyngula:Prim-5, RNA in situ); (Segmentation:26+ somites, RNA in situ); 1 more
- sb:cb215 (sb:cb215): (Segmentation:20-25 somites, RNA in situ); (Segmentation:26+ somites, RNA in situ); 1 more
- ftr82 (finTRIM family, member 82): (Pharyngula:Prim-5, RNA in situ); (Segmentation:26+ somites, RNA in situ); 1 more
- twist1a (twist family bHLH transcription factor 1a): (Pharyngula:Prim-25, RNA in situ); (Hatching:Long-pec, RNA in situ)
- vcana (versican a): (Segmentation:26+ somites, RNA in situ); (Pharyngula:Prim-5, RNA in situ); 1 more
- wu:fb23h02 (wu:fb23h02): (Segmentation:20-25 somites, RNA in situ); (Pharyngula:Prim-5, RNA in situ)
- col9a1b (collagen, type IX, alpha 1b): (Segmentation:20-25 somites, RNA in situ); (Pharyngula:Prim-5, RNA in situ); 1 more
- zgc:66433 (zgc:66433): (Pharyngula:Prim-5, RNA in situ); (Segmentation:20-25 somites, RNA in situ); 1 more
- serpinh1b (serpin peptidase inhibitor, clade H (heat shock protein 47), member 1b): (Segmentation:20-25 somites, RNA in situ); (Segmentation:26+ somites, RNA in situ); 1 more
- prrx1a (paired related homeobox 1a): (Pharyngula:Prim-5, RNA in situ); (Segmentation:26+ somites, RNA in situ); 1 more
- cnmd (chondromodulin): (Segmentation:20-25 somites, RNA in situ); (Segmentation:26+ somites, RNA in situ); 1 more
- lrrc17 (leucine rich repeat containing 17): (Segmentation:26+ somites, RNA in situ); (Pharyngula:Prim-5, RNA in situ); 1 more
- col9a3 (collagen, type IX, alpha 3): (Segmentation:26+ somites, RNA in situ); (Pharyngula:Prim-5, RNA in situ); 1 more
- fzd2 (frizzled class receptor 2): (Segmentation:26+ somites, RNA in situ); (Segmentation:20-25 somites, RNA in situ); 1 more
- sb:cb62 (sb:cb62): (Segmentation:26+ somites, RNA in situ); (Pharyngula:Prim-5, RNA in situ); 1 more
- col9a2 (collagen type IX alpha 2 chain): (Pharyngula:Prim-25, RNA in situ); (Pharyngula:Prim-5, RNA in situ); 1 more
- fstl1b (follistatin like 1b): (Segmentation:20-25 somites, RNA in situ)
- klf6a (KLF transcription factor 6a): (Pharyngula:Prim-5, RNA in situ); (Segmentation:26+ somites, RNA in situ); 1 more
- etsrp (ETS1-related protein): (Segmentation:5-9 somites, RNA in situ); (Segmentation:20-25 somites, RNA in situ); 1 more

Structure: mesenchyme derived from head mesoderm
Identifier: ZFA:0000998
Parent terms: is a head mesenchyme
